Organism: Canis lupus familiaris
Source: Gene Ontology annotations
Aspect: molecular function
Evidence codes: IBA biological aspect of ancestor; IEA electronic annotation

Genes annotated directly (1):
- GALE (UDP-galactose-4-epimerase): enables, IEA; IBA

GO term: UDP-glucose 4-epimerase activity
Catalysis of the reaction: UDP-glucose = UDP-galactose.
Identifier: GO:0003978
Parent terms: is a racemase and epimerase activity, acting on carbohydrates and derivatives
